Transcription factor: NFXL1 (nuclear transcription factor, X-box binding like 1)
Species: Homo sapiens
Database: ChEA3 tissue library, fibroblast
Content: genes co-expressed with the factor in samples of this tissue

Co-expressed genes (300):
ZNF589, PPIG, RFXAP, ZNF649, RP11-603J24.9, RP11-88H1.1, AC079305.5, GART, PTMA, OR7E55P, PNN, RP11-144C15.2, CATSPER2, TESMIN, TCEAL6, RP11-741G21.1, USP44, DDX18, TICRR, SMIM43, HLA-DPB2, FUBP1, ESRP1, SMARCC1, G2E3,
TTF2, TDRP, NASP, CHTOP, NRG3, GINS1, LIN28B, TRIM24, RRP9, TXNP2, GPATCH4, GABRB3, TRIM2, U2SURP, ATF7IP, DNAJC2, RP11-267N12.2, HSPD1, KRT18P3, RP11-330M2.4, KLHL23, PROM1, NPM1, AC021876.4, NR6A1,
PAICS, HMGB1P20, LEMD1, KRT18P37, FNBP1L, VWDE, HLA-DPA3, RP5-1155K23.4, SLTM, NKAIN1, RBPMS2, TET1, RASL11B, CRIPTO, RP11-124L9.2, PCDH11X, POU2F1, HMGB1P5, CHD7, XRCC5, RPS19P3, CD2AP, TRIM71, KRT18P10, INPP5F,
AC104306.1, NLN, TCEAL2, NOP58, ZNF602P, JMJD1C, RPL5, CHML, CPSF6, CDCA7, ZBTB39, OR13K1P, LY75, DPPA2, STRBP, GPR19, JARID2, IGF2BP1, RP11-520B13.8, GABRP, L1TD1, SEPHS1, RP11-90H3.2, ABCF2P2, MRS2,
RPL17P11, DGKK, B3GALT5, AIF1, NLRP2, IFT172, BUB1B, ARHGAP19, PHF21B, WNK3, HTR7, AGPAT5, CCND2, HMGB3, SLC7A3, RAN, NUP160, NANOG, RP11-172F4.2, CKMT1A, ADD2, ZNF486, BTF3P8, CTC-260E6.7, HSP90AB2P,
KIF2A, JADE1, EPB41L4B, KB-1907C4.2, KDM6A, FBXO40, CKS1BP3, SRRM1, ANAPC1P1, POLR3G, FOXP3, NOLC1, HMGN2P46, OLA1, MAL2, PHB1P2, SYT6, CTD-2554C21.2, SINHCAF, LRRN1, RP11-700P18.2, FAM169A, JPH1, RAB25, DNAJB7,
VASH2, AK4, IDE, FGFR2, LILRA4, RP3-425C14.7, SUPT3H, SEMA6A, FAR2P2, SERBP1, PRDM14, PTPRZ1, RP11-255H23.2, GRID2, ZNF44, PSIP1, IGF2BP3, ZNF462, TAS2R6P, EPHX3, TERF1, CBX5, PPAT, RP11-78F17.3, IL12RB1,
ENTREP1, RP11-112N23.1, BMS1, AC010975.2, CLDN10, ZFP42, PHC1, DARS1, SORD, KLKB1, ZNF32, NBPF26, ACVR2B, HSP90AB1, FIRRM, DLGAP1, HSD11B2, ALMS1, SYT2, HCN4, COBL, RPL30, IGSF21, ALKBH3, CLCP1,
CAMKV, LRRC47, KDF1, EMX1, CECR2, F11R, NUCLEOLIN, MTCO3P35, FHDC1, SMIM24, COA7, BNIP3P39, CCL15, DEPDC1B, WFDC6, GMPS, FGFBP3, SUMO2P2, GABRQ, DTWD2, RBM12, RPL7P11, CXADR, ROS1, SRPK1,
MROH3P, PRKCI, CRIP3, C13orf42, ZNF93, SALL4, ZNF43, NAT10, TXNL4B, KNOP1, KANK3, AIF1L, SRSF7, VANGL2, WDR12, ZNF121, HNRNPA1, MARS2, VRTN, PROKR1, RPS23P9, ZNF253, PPP1CC, CTBP2, LIN28A,
FAIM, RP5-862P8.2, TUNAR, ZNF678, RP4-654H19.2, GPR171, SEC61A2, AC012501.3, B3GAT1, ADGRV1, NDUFB8P1, GRIP1, CSTF3, CTD-2561J22.3, G3BP1, CEBPZ, RFX7, ARPC3P1, ATP6V0E1P3, BEX2, N4BP2, CALB1, SORL1, P2RY1, XPO5,
H1-6, ZFHX2, ZBTB2, PLCH1, CKMT1B, ANKRD18CP, CHST4, DHX35, SBK1, VN1R51P, MYCN, CLCN2, CYCSP12, RP11-255A11.4, HDAC2, RP11-927P21.12, QSER1, LHFPL5, MTCO1P51, PAK1, UGT3A2, RBM47, G3BP2, GTF2H2, BEND3
